Mgll
Mus musculus, miEAA, miRTarBase mature

microRNAs (5):
mmu-miR-129-5p, mmu-miR-15a-5p, mmu-miR-17-5p, mmu-miR-301b-3p, mmu-miR-758-3p
